GO term: iron ion sequestering activity
Species: Mus musculus
Database: Gene Ontology annotations
Description: Binding to an iron ion to prevent it from interacting with other partners or to inhibit its localization to the area of the cell or complex where it is active.
Identifier: GO:0140315
Parent terms: is a metal ion sequestering activity
Aspect: molecular function
Evidence codes: IEA electronic annotation; IMP mutant phenotype; ISO sequence orthology; ISS sequence or structural similarity

Genes annotated directly (2):
- Lcn2 (lipocalin 2): enables, ISS; IEA; ISO
- Naglu (alpha-N-acetylglucosaminidase (Sanfilippo disease IIIB)): enables, IMP (occurs in microglial cell) PMID:29624734; IMP (occurs in cerebral cortex) PMID:29624734
